# Amino Acids

Organism: Homo sapiens
Source: Enrichr library PhenGenI Association 2021
Set type: genes mapped to variants associated with a trait
Resource: https://www.ncbi.nlm.nih.gov/gap/phegeni

Genes (70):
PTDSS1, CLEC18A, SLC13A5, SLC38A4, GSC2, CYB5AP5, OR7K1P, RYR2, PHGDH, HOGA1, RPS3AP42, HLX, GRK6, CENPN, LINC00618, KLKB1, AP4B1, MARK2P15, ODAD2, TXNL4B, PAH, NDRG2, PSPH, LTA4H, SEMA5A,
MIR140, PRKAG2, CPS1, YKT6, G6PC2, ANKH, RPL31P24, NRG3, SHROOM3, PRSS55, PPM1K, MTNR1B, LINC02817, PPBP, RPS27P10, CAMK2B, BCAS3, SLC1A4, LOC102723340, PRODH, LOC157273, MTUS2, SERPINA1, GLS2, SLC6A5,
VRK1, GCKR, CCDC38, GLB1L3, SLC28A2, PF4, UBTD1, CPS1-IT1, F12, DGCR5, SLC25A1, AK4P4, MIR6717, SLIT1, GATM, SDC2, RPL11P1, RP1L1, SLC16A10, MLANA
